# Congenital Generalized Lipodystrophy Type 2

Organism: Homo sapiens
Source: DisGeNET, all sources
Class: Congenital Abnormality

Score 0.3 or more (2):
BSCL2 AGPAT2

Score 0.1 to 0.3 (2):
PPARG HNRNPUL2-BSCL2

Score below 0.1, mostly text-mined (5):
ADRB3 GZMB NUCB2 ADIPOQ PNPLA2

UMLS: C1720863
